microRNA set: GO0033270 paranode region of axon
Species: Mus musculus
Database: miEAA, miRWalk GO mature

microRNAs (8):
- mmu-miR-297a-5p
- mmu-miR-15a-5p
- mmu-miR-541-5p
- mmu-miR-24-3p
- mmu-miR-34b-5p
- mmu-miR-30e-5p
- mmu-miR-26a-5p
- mmu-miR-17-5p
